GO term: adenylate cyclase-activating G protein-coupled receptor signaling pathway
Species: Xenopus tropicalis
Database: Gene Ontology annotations
Description: A G protein-coupled receptor signaling pathway in which the signal is transmitted via the activation of adenylyl cyclase activity which results in an increase in the intracellular concentration of cyclic AMP (cAMP). This pathway is negatively regulated by phosphodiesterase, which cleaves cAMP and terminates the signaling.
Identifier: GO:0007189
Synonyms: adenylate cyclase-activating GPCR signaling pathway; G protein signaling, adenylate cyclase activating pathway; G protein signaling, adenylyl cyclase activating pathway; G protein signalling, adenylate cyclase activating pathway; G protein signalling, adenylyl cyclase activating pathway; G-protein signaling, adenylate cyclase activating pathway
Parent terms: is a adenylate cyclase-modulating G protein-coupled receptor signaling pathway
Child terms with annotated genes: adenylate cyclase-activating dopamine receptor signaling pathway (1); ligand-independent adenylate cyclase-activating G protein-coupled receptor signaling pathway (2); adenylate cyclase-activating G protein-coupled bile acid receptor signaling pathway (1); adenylate cyclase-activating adrenergic receptor signaling pathway (20)
Aspect: biological process
Evidence codes: IBA biological aspect of ancestor; IDA direct assay; IEA electronic annotation; ISS sequence or structural similarity

Genes annotated directly (2):
- gpr161 (G protein-coupled receptor 161): acts upstream of or within, ISS | involved in, IBA
- gpr4 (G protein-coupled receptor 4): acts upstream of or within, IDA PMID:39753131; IEA

Genes annotated directly: acts upstream of or within, IEA (6):
adrb1, crhr1, drd1c, drd1, drd5, adrb2

Genes annotated directly: acts upstream of or within, IEA | involved in, IBA (4):
- crhr1.2 (corticotropin releasing hormone receptor 1, gene 2)
- glp1r (glucagon like peptide 1 receptor)
- gpr119 (G protein-coupled receptor 119)
- pth1r (parathyroid hormone 1 receptor)

Genes annotated directly: involved in, IBA (75):
- adcy1 (adenylate cyclase 1 (brain))
- adcy4 (adenylate cyclase 4)
- adcy5 (adenylate cyclase 5)
- adcy6 (adenylate cyclase 6)
- adcy7 (adenylate cyclase 7)
- adcy8 (adenylate cyclase 8 (brain))
- adcy9 (adenylate cyclase 9)
- adgrd1 (adhesion G protein-coupled receptor D1)
- adgrf1 (adhesion G protein-coupled receptor F1)
- adgrf3 (adhesion G protein-coupled receptor F3)
- adgrf4 (adhesion G protein-coupled receptor F4)
- adm (adrenomedullin)
- adora2a (adenosine A2a receptor)
- adora2b (adenosine A2b receptor)
- calcb (calcitonin-related polypeptide beta)
- calcr (calcitonin receptor)
- calhm4 (calcium homeostasis modulator family member 4)
- cdyl2 (chromodomain Y like 2)
- cnr1 (cannabinoid receptor 1 (brain))
- cnr2 (cannabinoid receptor 2)
- dnajc27 (DnaJ heat shock protein family (Hsp40) member C27)
- fshr (follicle stimulating hormone receptor)
- gcgr (glucagon receptor)
- gna13 (guanine nucleotide binding protein (G protein), alpha 13)
- gnaq (guanine nucleotide binding protein (G protein), q polypeptide)
- gpr12 (G protein-coupled receptor 12)
- gpr157 (G protein-coupled receptor 157)
- gpr26 (G protein-coupled receptor 26)
- gpr6 (G protein-coupled receptor 6)
- gpr78 (G protein-coupled receptor 78)
- lhcgr (luteinizing hormone/choriogonadotropin receptor)
- LOC100493728 (serine/threonine-protein kinase N1-like)
- LOC100494508 (relaxin receptor 2)
- LOC101730220 (adhesion G protein-coupled receptor F5)
- LOC101734328 (serine/threonine-protein kinase N1)
- LOC101735190
- LOC108647353 (cAMP-dependent protein kinase catalytic subunit gamma-like)
- LOC108648321 (serine/threonine-protein kinase N1-like)
- LOC116407785 (serine/threonine-protein kinase N2-like)
- LOC116408593 (serine/threonine-protein kinase N1-like)
- LOC116408597 (lysophosphatidic acid receptor 1-A-like)
- LOC116408821 (cyclic AMP receptor-like protein A)
- LOC116411002 (adhesion G protein-coupled receptor F5-like)
- LOC116411093 (adhesion G protein-coupled receptor F5-like)
- lpar1 (lysophosphatidic acid receptor 1)
- lpar2 (lysophosphatidic acid receptor 2)
- lpar3 (lysophosphatidic acid receptor 3)
- mc1r (melanocortin 1 receptor)
- mc2r (melanocortin 2 receptor)
- mc3r (melanocortin 3 receptor)
- mc4r (melanocortin 4 receptor)
- mc5r (melanocortin 5 receptor)
- prkaca (protein kinase, cAMP-dependent, alpha catalytic subunit)
- prkacb (protein kinase cAMP-activated catalytic subunit beta)
- prkar1a (protein kinase cAMP-dependent type I regulatory subunit alpha)
- prkar1b (protein kinase, cAMP-dependent, regulatory subunit type I beta)
- prkar2a (protein kinase, cAMP-dependent, regulatory subunit type II alpha)
- prkar2b (protein kinase, cAMP-dependent, regulatory subunit type II beta)
- prkx (protein kinase cAMP-dependent X-linked catalytic subunit)
- ptger1 (prostaglandin E receptor 1)
- ptger2 (prostaglandin E receptor 2)
- ptger3 (prostaglandin E receptor 3)
- ptger4 (prostaglandin E receptor 4)
- ptgfr (prostaglandin F receptor (FP))
- ptgir (prostaglandin I2 receptor)
- pthlh (parathyroid hormone-like hormone)
- rxfp1 (relaxin family peptide receptor 1)
- rxfp2 (relaxin family peptide receptor 2)
- s1pr2 (sphingosine-1-phosphate receptor 2)
- s1pr3 (sphingosine-1-phosphate receptor 3)
- s1pr4 (sphingosine-1-phosphate receptor 4)
- s1pr5 (sphingosine-1-phosphate receptor 5)
- tbxa2r (thromboxane A2 receptor)
- tmem116 (transmembrane protein 116)
- tshr (thyroid stimulating hormone receptor)

Further genes annotated to more specific terms (19):
- adra1a (adrenoceptor alpha 1A)
- adra1b (adrenoceptor alpha 1B)
- adra1d (adrenoceptor alpha 1D)
- gnal (G protein subunit alpha L)
- gpbar1 (G protein-coupled bile acid receptor 1)
- gpr61 (G protein-coupled receptor 61)
- hrh3 (histamine receptor H3)
- hrh4.b2 (histamine receptor H4 gene b2)
- hrh4.g2 (histamine receptor H4 gene g2)
- htr1a (5-hydroxytryptamine (serotonin) receptor 1A, G protein-coupled)
- htr1b (5-hydroxytryptamine (serotonin) receptor 1B, G protein-coupled)
- htr1d (5-hydroxytryptamine (serotonin) receptor 1D, G protein-coupled)
- htr4 (5-hydroxytryptamine (serotonin) receptor 4, G protein-coupled)
- htr5a (5-hydroxytryptamine (serotonin) receptor 5A, G protein-coupled)
- LOC100489151 (G-protein coupled receptor 61)
- LOC100490372 (octopamine receptor)
- LOC100498398 (histamine H3 receptor)
- LOC116411706 (histamine H3 receptor-like)
- LOC116412276
